microRNA set: establishment or maintenance of cell polarity regulating cell shape (GO:0071963)
Species: Mus musculus
Database: miEAA, GO Annotations indirect mature

microRNAs (4):
- mmu-miR-5110
- mmu-miR-15a-5p
- mmu-miR-466l-3p
- mmu-miR-877-5p
